absent heart tube
Mus musculus, Mouse Genome Informatics, Mammalian Phenotype annotations of single-gene genotypes

absence of the primitive epithelial cardiac tube before the division into the chambers of the mature heart

Identifier: MP:0012081
Synonyms: absent cardiac tube; cardiac tube agenesis; heart tube agenesis; missing heart tube
Parent terms: is a abnormal heart tube morphology

Genes whose perturbation gives this phenotype (8):
- Gata4 (GATA binding protein 4): Gata4<tm1Jml>/Gata4<tm1Jml> PMID:9136932
- Pdpk1 (3-phosphoinositide dependent protein kinase 1): Pdpk1<tm1.2Mlw>/Pdpk1<tm1.2Mlw> PMID:12110585
- Nodal (nodal growth differentiation factor): Nodal<tm1Mku>/Nodal<tm1.1Mku> PMID:11311163
- Prkar1a (protein kinase, cAMP dependent regulatory, type I, alpha): Prkar1a<tm1Gsm>/Prkar1a<tm1Gsm> PMID:12004056
- Tefm (transcription elongation factor, mitochondrial): Tefm<tm1.2Lrsn>/Tefm<tm1.2Lrsn> PMID:31036713
- Mixl1 (Mix paired-like homeobox): Mixl1<tm1Robb>/Mixl1<tm1Robb> PMID:12117810; Mixl1<tm1.1Robb>/Mixl1<tm1.1Robb> PMID:12117810
- Prkci (protein kinase C, iota): Prkci<tm1Ltg>/Prkci<tm1Ltg> PMID:23690951; Prkci<tm1.1Rfar>/Prkci<tm1.1Rfar> PMID:23690951
- Crb2 (crumbs family member 2): Crb2<tm1Vlcg>/Crb2<tm1Vlcg> PMID:22072575
